CLIP3
Homo sapiens, miEAA, NPInter mature

microRNAs (32):
hsa-miR-1256, hsa-miR-1264, hsa-miR-1290, hsa-miR-185-3p, hsa-miR-193a-3p, hsa-miR-28-3p, hsa-miR-2861, hsa-miR-299-3p, hsa-miR-3121-3p, hsa-miR-3123, hsa-miR-3139, hsa-miR-3192-5p, hsa-miR-365a-3p, hsa-miR-4254, hsa-miR-4265, hsa-miR-4271, hsa-miR-4292, hsa-miR-4294, hsa-miR-4296, hsa-miR-4314, hsa-miR-4322, hsa-miR-541-3p, hsa-miR-571, hsa-miR-574-3p, hsa-miR-580-3p,
hsa-miR-601, hsa-miR-607, hsa-miR-608, hsa-miR-615-3p, hsa-miR-625-3p, hsa-miR-654-3p, hsa-miR-708-3p
